# calcineurin-mediated signaling

Organism: Macaca mulatta
Source: Gene Ontology annotations
Aspect: biological process
Evidence codes: IBA biological aspect of ancestor; IEA electronic annotation; ISS sequence or structural similarity

Any intracellular signal transduction in which the signal is passed on within the cell by activation of a transcription factor as a consequence of dephosphorylation by Ca(2+)-activated calcineurin. The process begins with calcium-dependent activation of the phosphatase calcineurin. Calcineurin is a calcium- and calmodulin-dependent serine/threonine protein phosphatase with a conserved function in eukaryotic species from yeast to humans. In yeast and fungi, calcineurin regulates stress signaling and cell cycle, and sporulation and virulence in pathogenic fungi. In metazoans, calcineurin is involved in cell commitment, organogenesis and organ development and immune function of T-lymphocytes. By a conserved mechanism, calcineurin phosphatase activates fungal Crz1 and mammalian NFATc by dephosphorylation and translocation of these transcription factors to the nucleus to regulate gene expression.

Genes annotated directly (3):
- PPP3CC (protein phosphatase 3 catalytic subunit gamma): involved in, IEA; IBA
- CALML3 (calmodulin like 3): involved in, IBA
- PPP3CB (protein phosphatase 3 catalytic subunit beta): involved in, IBA; IEA; ISS

Genes annotated directly: involved in, IEA (4):
- PPP3CA (protein phosphatase 3 catalytic subunit alpha)
- CALM1 (calmodulin 1)
- CALM3 (calmodulin 3)
- CALM2 (calmodulin 2)

Further genes annotated to more specific terms (10):
- NFAM1 (NFAT activating protein with ITAM motif 1)
- LACRT (lacritin)
- NFATC3 (nuclear factor of activated T cells 3)
- NFATC4 (nuclear factor of activated T cells 4)
- NFAT5 (nuclear factor of activated T cells 5)
- ADGRB2 (adhesion G protein-coupled receptor B2)
- AKAP5 (A-kinase anchoring protein 5)
- PPP3R1 (protein phosphatase 3 regulatory subunit B, alpha)
- NFATC2 (nuclear factor of activated T cells 2)
- NFATC1 (nuclear factor of activated T cells 1)

Identifier: GO:0097720
Synonyms: calcineurin-mediated signalling
Parent terms: is a calcium-mediated signaling
Child terms with annotated genes: calcineurin-NFAT signaling cascade (13)
